Organism: Homo sapiens
Source: GenCC gene-disease validity submissions

Genes (3):
- FGA (fibrinogen alpha chain): supportive (autosomal dominant, Orphanet) PMID:14615374
- FGB (fibrinogen beta chain): supportive (autosomal dominant, Orphanet) PMID:22955321
- FGG (fibrinogen gamma chain): supportive (autosomal dominant, Orphanet) PMID:15632207

Disease: familial hypodysfibrinogenemia
Identifier: MONDO:0016638
